Organism: Homo sapiens
Source: Enrichr library HuBMAP ASCT plus B augmented w RNAseq Coexpression
Set type: marker genes of a cell type
Resource: https://hubmapconsortium.github.io/ccf-asct-reporter/

Genes (101):
STON2 GABRP DLGAP2 BAZ2B SRGAP3 CDS1 SYN3 SHISA6 FGF13 ADCY2 ACOT11 RALGPS1 KCNH7 DSC2 ATXN3 FGD4 WSCD2 HSD11B2 PRSS8 AP3B2 LRRK1 FAM181B TMEM132D LRRC55 SORT1
ANK3 PTPRZ1 FAM135B AJAP1 SRRM4 PLEKHA5 ABO FHDC1 PADI2 PPL A2ML1 TRPV6 CALB1 KCNK10 GRIN2A PPP1R12B PDZD2 NRXN1 SCG3 PBX1 TFCP2L1 TMPRSS4 CLDN10 IGSF21 CACNA1E
MAP7 SCNN1G GRIA4 SHISA9 PLXDC2 CNTN2 CNTNAP2 CNTNAP5 PTPRT CFTR MAPK10 PROM2 FRK GSTO2 GRHL2 REPS2 WDFY3 LRRC4 CAPN13 ABHD12B CDKL5 PLEKHH1 RAP1GAP SACK1F NEBL
UNC5D COBL UNC80 SYNPR ESRRG CLMN GAB1 CA10 TRPV5 WNK2 FGFR2 HYDIN SLC12A1 SYT2 RAB11FIP4 VSTM2A GABRB2 CCSER1 ENTPD3 TMEM125 SLC8A1 ATP10B INTU PPP1R1B PTPN5
CHGA

Set: Connecting Tubule Cell (id:128)
